GO term: neuromedin U receptor binding
Species: Bos taurus
Database: Gene Ontology annotations
Description: Binding to one or more specific sites on a neuromedin U receptor.
Identifier: GO:0042922
Parent terms: is a neuropeptide receptor binding
Aspect: molecular function
Evidence codes: IEA electronic annotation

Genes annotated directly (1):
- NMU (neuromedin U): enables, IEA
